# Muscle cells, Eye

Organism: Mus musculus
Source: singleCellBase
Tissue: Eye

Markers, PMID 32196081 (4):
Acta2, Cspg4, Myh11, Pmel

Subtypes: Smooth muscle cells
Papers: Single-cell profiling reveals an endothelium-mediated immunomodulatory pathway in the eye choroid
